# Regulation of Mast Cell Degranulation (GO:0043304)

Organism: Homo sapiens
Source: Enrichr library GO Biological Process 2026
Set type: genes annotated to a Gene Ontology biological process
Resource: http://www.geneontology.org/

Genes (14):
ADORA3 LGALS9 CD84 TAC1 FERRY3 FES FGR ADGRE2 LYN SPHK2 CD300A GAB2 UNC13D STXBP2
